endoplasmic reticulum tubular network membrane
Rattus norvegicus, Gene Ontology annotations

The membrane of the endoplasmic reticulum tubular network.

Identifier: GO:0098826
Parent terms: is a endoplasmic reticulum membrane; part of endoplasmic reticulum tubular network
Aspect: cellular component
Evidence codes: IEA electronic annotation; ISO sequence orthology; ISS sequence or structural similarity

Genes annotated directly (5):
- Atl1 (atlastin GTPase 1): is active in, ISS; ISO
- Atl2 (atlastin GTPase 2): is active in, ISO
- Atl3 (atlastin GTPase 3): is active in, ISS; ISO | located in, ISO
- Lnpk (lunapark, ER junction formation factor): located in, IEA; ISO
- Rtn4 (reticulon 4): located in, ISS; ISO
